20140255-TableS2
Homo sapiens, Harmonizome dataset GeneSigDB Published Gene Signatures

Study: PMID:20140255
Link: http://genesigdb.org/genesigdb/signaturedetail.jsp?signatureId=20140255-TableS2
Set type: PubMedID
Association: gene-PubMedID associations by PubMedID of publication reporting gene signature
Measurement: association by data aggregation

Genes (225):
FOXM1, MS4A6A, DKK2, FCAMR, PITPNC1, SLC11A2, MMP9, ZNF226, SATB2, LGR6, SLC26A8, SDC3, NETO1, MLXIPL, WNT2B, LIF, OPRL1, SCT, KRTAP4-9, TMCO4, TPK1, CDC42EP3, FDXR, ABCA1, IFFO1,
DTNA, AIRN, RASA4, BIK, CXCL16, FAABTP, TGFB2, TESC, PLD4, MYO1F, AP1S2, CLCA4, BCL2L14, CSF1, DLK2, PTGES, CCL7, HIVEP2, KRT35, HID1, CEP290, MEDAG, CACNA1G, RAPGEF3, TLR9,
ESR1, DUSP9, TBL2, FGF22, PI15, MGLL, CREB3L2, ANK1, LTK, ASAP1, IFI35, EEPD1, ITGB4, EIF4E3, PGK2, SERPINE1, PIGK, SFRP5, DCX, KLK6, PLA1A, IL12A, PROKR1, CSHL1, SDS,
CHRNA7, XPR1, HIP1R, HPCA, CILP2, NFIC, QSOX1, RASAL1, HSD17B7, ATP11A, ADGRE5, ASB12, DDR2, AIM2, PTPRB, HOXC9, ABCG4, KIF17, CREBRF, APOBEC2, RORA, CAMK1D, CLMN, PMP22, HSD11B1,
TBX3, TCF7, ASCL2, MBTPS1, RTBDN, SULT2B1, POU2F3, SIK1, KL, C5AR1, CNNM2, GSN, CD52, SELE, NEUROG1, TMPRSS2, MDFIC, GABRG1, APCDD1, SCN2A, MEOX1, AIF1L, ABCA8, EEF2KMT, PBX4,
SLC28A3, LMCD1, NAAA, FHOD3, KLF9, CD34, NOXO1, TIAM2, PEDS1, MSMB, PLEKHA5, ATP2A1, PIP, SLC4A4, ID4, CADM3, TMPRSS13, CLPS, HLA-DOA, FBP2, ZBTB7C, GTF2A1L, LEPR, TAL2, SPESP1,
CABYR, NOG, F3, DUOXA1, FCGRT, HTR1B, SLC13A3, CRYBG1, PLAGL1, ZBP1, C3orf70, CDKN1C, IL5RA, EPHB2, IRF7, ATP8B2, HLA-DRB5, EQTN, ATP1B2, AARD, COIL, RHPN1, ABCC5, DNTT, GJB1,
PIP5K1B, RGS6, DPP7, SYNPO, HBEGF, DGKE, TENT5C, ADIG, PLK3, SH3GL2, CD37, COL1A1, BST1, MIP, SAMHD1, ID2, FGD4, GRB10, CARD14, ADAM15, UGT3A1, KIAA0513, H19, CYP26A1, H1-2,
SYNPR, TMEM40, HGF, PRSS3, ARHGEF10L, GRAP2, OPN1MW, SPAG6, BEST2, CYTIP, CA5B, PHLDA2, SYNE1, MXD4, CHRNB2, ICOSLG, JAM2, FOXQ1, CACNG3, F8A1, MARK4, ANKS3, TINAGL1, NOTCH4, SMTNL1
